Disease: Charcot-Marie-Tooth disease type 4C
Species: Homo sapiens
Database: Alliance of Genome Resources disease annotations
Description: A Charcot-Marie-Tooth disease type 4 that has material basis in homozygous or compound heterozygous mutation in the SH3TC2 gene.
Identifier: DOID:0110183
Synonyms: Charcot-Marie-Tooth disease, demyelinating, autosomal recessive, type 4C; Charcot-Marie-Tooth disease, demyelinating, type 4C; Charcot-Marie-Tooth Neuropathy, type 4C; CMT 4C; CMT4C
Parent terms: is a Charcot-Marie-Tooth disease type 4; is a autosomal recessive disease
Evidence codes: IAGP association of genotype and phenotype; IEA electronic annotation

Associated genes (1):
- SH3TC2 (SH3 domain and tetratricopeptide repeats 2): implicated via orthology, IEA based on Sh3tc2 (Mmu) | implicated, IAGP
